Organism: Homo sapiens
Source: Harmonizome dataset GeneSigDB Published Gene Signatures
Set type: PubMedID
Association: gene-PubMedID associations by PubMedID of publication reporting gene signature
Measurement: association by data aggregation

Genes (11):
- CCNA2 (cyclin A2)
- CKS2 (CDC28 protein kinase regulatory subunit 2)
- IFITM1 (interferon induced transmembrane protein 1)
- FN1 (fibronectin 1)
- HMGA1 (high mobility group AT-hook 1)
- SPARC (secreted protein acidic and cysteine rich)
- MMP11 (matrix metallopeptidase 11)
- EIF3B (eukaryotic translation initiation factor 3 subunit B)
- LCN2 (lipocalin 2)
- CDC25B (cell division cycle 25B)
- TGFBI (transforming growth factor beta induced)

Set: 15307139-Table5a
Study: PMID:15307139
Link: http://genesigdb.org/genesigdb/signaturedetail.jsp?signatureId=15307139-Table5a
